Compound: camphor
Species: Homo sapiens
Database: Probes & Drugs

Targets (5):
- CAMC: substrate
- TRPA1 (transient receptor potential cation channel subfamily A member 1): inhibitor
- TRPM8 (transient receptor potential cation channel subfamily M member 8): activator
- TRPV1 (transient receptor potential cation channel subfamily V member 1): activator, agonist
- TRPV3 (transient receptor potential cation channel subfamily V member 3): activator, agonist
